Curated Gene Ontology annotations of one organism
Evidence codes: IC inferred by curator; IMP mutant phenotype; ISS sequence or structural similarity; ND no data

D-amino acid transport (biological process, GO:0042940)
- NAAT1 (Sodium-dependent nutrient amino acid transporter 1): involved in, ISS

DNA synthesis involved in double-strand break repair via homologous recombination (biological process, GO:0043150)
- okr (DNA repair and recombination protein RAD54-like): involved in, ISS

L-tryptophan catabolic process (biological process, GO:0006569)
- v (Tryptophan 2,3-dioxygenase): involved in, ISS

Mo-molybdopterin cofactor biosynthetic process (biological process, GO:0006777)
- mal (Molybdenum cofactor sulfurase): involved in, ISS
- Mocs2B (Molybdopterin synthase catalytic subunit): involved in, ISS
- Uba4 (Adenylyltransferase and sulfurtransferase MOCS3): involved in, ISS

anaphase-promoting complex-dependent catabolic process (biological process, GO:0031145)
- GK16201 (Ubiquitin-conjugating enzyme E2 S): involved in, ISS

biological_process (biological process, GO:0008150)
- WDY (WD repeat-containing protein on Y chromosome): involved in, ND
- GK25285 (NAD(P)H-hydrate epimerase): involved in, ND
- GK15683 (Protein crossbronx-like): involved in, ND
- clu (Protein clueless): involved in, ND
- GK25604 (NFU1 iron-sulfur cluster scaffold homolog, mitochondrial): involved in, ND
- GK23746 (FHIP family protein GK23746): involved in, ND
- cbx (Protein crossbronx): involved in, ND
- GK12179 (WD repeat-containing protein 55 homolog): involved in, ND
- GK20894 (Coiled-coil domain-containing protein 22 homolog): involved in, ND

cGMP metabolic process (biological process, GO:0046068)
- Pde6 (cGMP-specific 3',5'-cyclic phosphodiesterase): involved in, ISS

calcium ion homeostasis (biological process, GO:0055074)
- Nmdar1 (Glutamate [NMDA] receptor subunit 1): involved in, ISS

cell adhesion (biological process, GO:0007155)
- otk (Tyrosine-protein kinase-like otk): involved in, ISS

chemical synaptic transmission (biological process, GO:0007268)
- Nmdar1: involved in, ISS

chromatin organization (biological process, GO:0006325)
- Sgf11-1 (SAGA-associated factor 11 homolog 1): involved in, ISS
- Sgf11-2 (SAGA-associated factor 11 homolog 2): involved in, ISS

chromatin remodeling (biological process, GO:0006338)
- Art4 (Histone-arginine methyltransferase CARMER): involved in, ISS
- okr: involved in, ISS

cytoskeleton-dependent intracellular transport (biological process, GO:0030705)
- hook (Protein hook): involved in, ISS

determination of adult lifespan (biological process, GO:0008340)
- hook: involved in, ISS

dorsal/ventral pattern formation (biological process, GO:0009953)
- bai (Transmembrane emp24 domain-containing protein bai): involved in, ISS
- eca (Transmembrane emp24 domain-containing protein eca): involved in, ISS

double-strand break repair via homologous recombination (biological process, GO:0000724)
- okr: involved in, ISS

embryo development ending in birth or egg hatching (biological process, GO:0009792)
- kay (Transcription factor kayak): involved in, ISS

endocytosis (biological process, GO:0006897)
- hook: involved in, ISS

exit from mitosis (biological process, GO:0010458)
- GK16201: involved in, ISS

flagellated sperm motility (biological process, GO:0030317)
- asun (Protein asunder): involved in, ISS

germ-line stem cell population maintenance (biological process, GO:0030718)
- Usp36 (Ubiquitin carboxyl-terminal hydrolase 36): involved in, ISS

glucose homeostasis (biological process, GO:0042593)
- foxo (Forkhead box protein O): involved in, ISS

imaginal disc-derived wing margin morphogenesis (biological process, GO:0008587)
- wls (Protein wntless): involved in, ISS

ionotropic glutamate receptor signaling pathway (biological process, GO:0035235)
- Nmdar1: involved in, ISS

iron-sulfur cluster assembly (biological process, GO:0016226)
- GK14772 (Probable cytosolic Fe-S cluster assembly factor GK14772): involved in, ISS
- Nubp1 (Cytosolic Fe-S cluster assembly factor Nubp1 homolog): involved in, ISS

lipid metabolic process (biological process, GO:0006629)
- sws (Neuropathy target esterase sws): involved in, ISS

long-term memory (biological process, GO:0007616)
- Nmdar1: involved in, ISS

mRNA export from nucleus (biological process, GO:0006406)
- e(y)2 (Enhancer of yellow 2 transcription factor): involved in, ISS

maintenance of mitotic sister chromatid cohesion (biological process, GO:0034088)
- GK13302 (MAU2 chromatid cohesion factor homolog): involved in, ISS

maturation of LSU-rRNA from tricistronic rRNA transcript (SSU-rRNA, 5.8S rRNA, LSU-rRNA) (biological process, GO:0000463)
- GK25349 (Pescadillo homolog): involved in, ISS
- GK23981 (Ribosome biogenesis protein WDR12 homolog): involved in, ISS

meiotic DNA repair synthesis (biological process, GO:0000711)
- okr: involved in, ISS

membrane organization (biological process, GO:0061024)
- sws: involved in, ISS

microtubule severing (biological process, GO:0051013)
- spas (Spastin): involved in, ISS

mitochondrial DNA replication (biological process, GO:0006264)
- Dwil\GK23862 (DNA 5'-3' helicase): involved in, ISS

mitochondrial electron transport, succinate to ubiquinone (biological process, GO:0006121)
- GK15773 (Succinate dehydrogenase assembly factor 2-A, mitochondrial): involved in, ISS
- GK18008 (Succinate dehydrogenase assembly factor 2-B, mitochondrial): involved in, ISS

mitochondrial translation (biological process, GO:0032543)
- EF-G2 (Ribosome-releasing factor 2, mitochondrial): involved in, ISS

mitochondrial translational elongation (biological process, GO:0070125)
- mEFG1 (Elongation factor G, mitochondrial): involved in, ISS

negative regulation of DNA-templated transcription (biological process, GO:0045892)
- GK15670 (Bifunctional lysine-specific demethylase and histidyl-hydroxylase NO66): involved in, ISS

negative regulation of cell growth (biological process, GO:0030308)
- foxo: involved in, ISS

negative regulation of cell population proliferation (biological process, GO:0008285)
- foxo: acts upstream of, ISS

negative regulation of insulin receptor signaling pathway (biological process, GO:0046627)
- foxo: involved in, ISS

negative regulation of macroautophagy (biological process, GO:0016242)
- Usp36: involved in, ISS

negative regulation of mitotic recombination (biological process, GO:0045950)
- WRNexo (3'-5' exonuclease): involved in, ISS

negative regulation of synaptic assembly at neuromuscular junction (biological process, GO:0045886)
- Fsn (F-box/SPRY domain-containing protein 1): involved in, ISS
- dbo (Kelch-like protein diablo): involved in, ISS

neuromuscular synaptic transmission (biological process, GO:0007274)
- Fsn: involved in, ISS

neuron apoptotic process (biological process, GO:0051402)
- sws: involved in, ISS

neutral amino acid transport (biological process, GO:0015804)
- NAAT1: involved in, ISS

nuclear-transcribed mRNA catabolic process, nonsense-mediated decay (biological process, GO:0000184)
- GK15451 (Nonsense-mediated mRNA decay factor SMG8): involved in, ISS

olfactory learning (biological process, GO:0008355)
- Nmdar1: involved in, ISS

oogenesis (biological process, GO:0048477)
- wuho (tRNA (guanine-N(7)-)-methyltransferase non-catalytic subunit wuho): involved in, ISS

peptidyl-arginine methylation, to asymmetrical-dimethyl arginine (biological process, GO:0019919)
- Art4: involved in, ISS

periodic partitioning by pair rule gene (biological process, GO:0007366)
- lilli (AF4/FMR2 family member lilli): involved in, ISS

phosphatidylcholine metabolic process (biological process, GO:0046470)
- sws: involved in, ISS

photoreceptor cell differentiation (biological process, GO:0046530)
- flower (Calcium channel flower): involved in, ISS

positive regulation of DNA-templated transcription (biological process, GO:0045893)
- Sgf11-1: involved in, ISS
- Sgf11-2: involved in, ISS
- Eaf (Ell-associated factor Eaf): involved in, ISS

positive regulation of Wnt signaling pathway (biological process, GO:0030177)
- wls: involved in, ISS

positive regulation of hippo signaling (biological process, GO:0035332)
- Kibra (Protein kibra): involved in, ISS

positive regulation of microtubule polymerization (biological process, GO:0031116)
- Jupiter (Microtubule-associated protein Jupiter): involved in, ISS

positive regulation of protein secretion (biological process, GO:0050714)
- wls: involved in, ISS

positive regulation of transcription by RNA polymerase II (biological process, GO:0045944)
- e(y)2: involved in, ISS

primary miRNA processing (biological process, GO:0031053)
- Ars2 (Serrate RNA effector molecule homolog): involved in, ISS

protein N-linked glycosylation (biological process, GO:0006487)
- GK20863 (Dolichyl-diphosphooligosaccharide--protein glycosyltransferase subunit 4): involved in, ISS

protein adenylylation (biological process, GO:0018117)
- GK14760 (Protein adenylyltransferase Fic): involved in, ISS

protein autoprocessing (biological process, GO:0016540)
- hh (Protein hedgehog): involved in, ISS

protein deubiquitination (biological process, GO:0016579)
- Usp36: involved in, ISS

protein maturation (biological process, GO:0051604)
- Ciao1 (Probable cytosolic iron-sulfur protein assembly protein Ciao1): involved in, ISS

protein-FAD linkage (biological process, GO:0018293)
- GK15773: involved in, ISS
- GK18008: involved in, ISS

regulation of DNA-templated transcription (biological process, GO:0006355)
- lilli: involved in, ISS
- foxo: involved in, ISS
- Art4: involved in, ISS

regulation of R7 cell differentiation (biological process, GO:0045676)
- sina (E3 ubiquitin-protein ligase sina): involved in, ISS PMID:12537575

regulation of cell population proliferation (biological process, GO:0042127)
- RpS21 (Small ribosomal subunit protein eS21): involved in, ISS

regulation of circadian sleep/wake cycle, sleep (biological process, GO:0045187)
- qvr (UPAR/Ly6 domain-containing protein qvr): involved in, ISS

regulation of cytoskeleton organization (biological process, GO:0051493)
- lilli: involved in, ISS

regulation of double-strand break repair via homologous recombination (biological process, GO:0010569)
- GK24923 (Regulator of telomere elongation helicase 1 homolog): involved in, ISS

regulation of fertilization (biological process, GO:0080154)
- asun: involved in, ISS

regulation of intracellular protein transport (biological process, GO:0033157)
- wls: involved in, ISS

regulation of lipid metabolic process (biological process, GO:0019216)
- foxo: involved in, ISS

regulation of lipid transport (biological process, GO:0032368)
- lilli: involved in, ISS

regulation of membrane potential (biological process, GO:0042391)
- Nmdar1: involved in, ISS

regulation of mitotic cell cycle (biological process, GO:0007346)
- asun: involved in, ISS

regulation of synapse structure or activity (biological process, GO:0050803)
- EndoA (Endophilin-A): involved in, ISS

regulation of transcription by RNA polymerase II (biological process, GO:0006357)
- ATbp (AT-rich binding protein): involved in, ISS

regulation of translational initiation (biological process, GO:0006446)
- eIF3d2 (Eukaryotic translation initiation factor 3 subunit D-2): involved in, ISS
- eIF3a (Eukaryotic translation initiation factor 3 subunit A): involved in, ISS
- eIF3d1 (Eukaryotic translation initiation factor 3 subunit D-1): involved in, ISS
- eIF3b (Eukaryotic translation initiation factor 3 subunit B): involved in, ISS

regulatory ncRNA-mediated post-transcriptional gene silencing (biological process, GO:0035194)
- Ars2: involved in, ISS

response to gravity (biological process, GO:0009629)
- shep (Protein alan shepard): involved in, ISS

response to insecticide (biological process, GO:0017085)
- Dwil\Cyp6g1 (Cyp6g1 ortholog): involved in, IMP PMID:24416303

response to ionizing radiation (biological process, GO:0010212)
- okr: involved in, ISS

retinal ganglion cell axon guidance (biological process, GO:0031290)
- otk: involved in, ISS

ribosomal small subunit biogenesis (biological process, GO:0042274)
- Mat89Ba (Nucleolar protein 6): involved in, ISS

ribosome disassembly (biological process, GO:0032790)
- EF-G2: involved in, ISS

segment polarity determination (biological process, GO:0007367)
- wls: involved in, ISS
- hh: involved in, ISS

sensory organ development (biological process, GO:0007423)
- sina: involved in, ISS PMID:12537575

smoothened signaling pathway (biological process, GO:0007224)
- iHog (Interference hedgehog): involved in, ISS

sodium ion transport (biological process, GO:0006814)
- NAAT1: involved in, ISS

somatic stem cell population maintenance (biological process, GO:0035019)
- Usp36: involved in, ISS

sperm individualization (biological process, GO:0007291)
- soti (Male-specific protein scotti): involved in, ISS

spermatogenesis (biological process, GO:0007283)
- wuho: involved in, ISS

synaptic vesicle endocytosis (biological process, GO:0048488)
- EndoA: involved in, ISS
- flower: involved in, ISS

tRNA splicing, via endonucleolytic cleavage and ligation (biological process, GO:0006388)
- cbc (Protein CLP1 homolog): involved in, ISS

tRNA thio-modification (biological process, GO:0034227)
- GK18201 (Cytoplasmic tRNA 2-thiolation protein 2): involved in, ISS
- GK22963 (Cytoplasmic tRNA 2-thiolation protein 1): involved in, ISS

tRNA wobble uridine modification (biological process, GO:0002098)
- GK18201: involved in, ISS
- GK22963: involved in, ISS

trehalose transport (biological process, GO:0015771)
- Tret1 (Facilitated trehalose transporter Tret1): involved in, ISS

ubiquitin-dependent protein catabolic process (biological process, GO:0006511)
- sina: involved in, ISS PMID:12537575

Golgi membrane (cellular component, GO:0000139)
- wls: located in, ISS

NMDA selective glutamate receptor complex (cellular component, GO:0017146)
- Nmdar1: part of, ISS

PeBoW complex (cellular component, GO:0070545)
- GK23981: part of, ISS

SAGA complex (cellular component, GO:0000124)
- e(y)2: part of, ISS
- Sgf11-1: part of, ISS
- Sgf11-2: part of, ISS

SMC loading complex (cellular component, GO:0032116)
- GK13302: part of, ISS

cellular_component (cellular component, GO:0005575)
- WDY: is active in, ND
- GK25285: is active in, ND
- cue (Protein cueball): is active in, ND
- GK15683: is active in, ND
- clu: is active in, ND
- GK25604: is active in, ND
- GK23746: is active in, ND
- cbx: is active in, ND
- GK12179: is active in, ND
- GK20894: is active in, ND

centrosome (cellular component, GO:0005813)
- spas: located in, ISS

chromatin (cellular component, GO:0000785)
- GK13302: located in, ISS

chromosome (cellular component, GO:0005694)
- Mat89Ba: located in, ISS

condensed nuclear chromosome (cellular component, GO:0000794)
- Mat89Ba: located in, ISS

cytoplasm (cellular component, GO:0005737)
- RpS21: located in, ISS
- EndoA: located in, ISS
- foxo: located in, ISS
- IntS3 (Integrator complex subunit 3 homolog): located in, ISS
- PrBP (Probable cGMP 3',5'-cyclic phosphodiesterase subunit delta): located in, ISS
- king-tubby (Protein king tubby): located in, ISS
- Jupiter: located in, ISS
- hh: located in, ISS
- asun: located in, ISS
- wuho: located in, ISS
- Art4: located in, ISS

cytosol (cellular component, GO:0005829)
- Mocs2B: located in, ISS
- GK18201: located in, ISS
- GK22963: located in, ISS
- Jupiter: located in, ISS
- Uba4: located in, ISS
- Nubp1: located in, ISS

endoplasmic reticulum membrane (cellular component, GO:0005789)
- wls: located in, ISS
- Ddrgk1 (DDRGK domain-containing protein 1): located in, ISS
- sws: located in, ISS; is active in, ISS

endosome (cellular component, GO:0005768)
- hook: located in, ISS
- flower: located in, ISS

endosome membrane (cellular component, GO:0010008)
- wls: located in, ISS

eukaryotic translation initiation factor 3 complex (cellular component, GO:0005852)
- eIF3d2: part of, ISS
- eIF3a: part of, ISS
- eIF3d1: part of, ISS
- eIF3b: part of, ISS

extracellular region (cellular component, GO:0005576)
- Manf (Mesencephalic astrocyte-derived neurotrophic factor homolog): located in, ISS

female germ cell nucleus (cellular component, GO:0001674)
- wuho: located in, ISS

male germ cell nucleus (cellular component, GO:0001673)
- wuho: located in, ISS

membrane (cellular component, GO:0016020)
- iHog: located in, ISS
- EndoA: located in, ISS
- Ras85D (Ras-like protein 1): located in, ISS
- Pde6: located in, ISS
- GK14760: located in, ISS

membrane raft (cellular component, GO:0045121)
- qvr: located in, ISS

microtubule associated complex (cellular component, GO:0005875)
- Jupiter: part of, ISS

mitochondrial intermembrane space (cellular component, GO:0005758)
- HtrA2 (Serine protease HTRA2, mitochondrial): located in, ISS

mitochondrial membrane (cellular component, GO:0031966)
- HtrA2: located in, ISS

mitochondrial nucleoid (cellular component, GO:0042645)
- Dwil\GK23862: located in, ISS

mitochondrial outer membrane (cellular component, GO:0005741)
- Pgam5 (Serine/threonine-protein phosphatase Pgam5, mitochondrial): located in, ISS

mitochondrion (cellular component, GO:0005739)
- GK15773: located in, ISS
- GK18008: located in, ISS

molybdopterin synthase complex (cellular component, GO:1990140)
- Mocs2B: part of, ISS

neuromuscular junction (cellular component, GO:0031594)
- wls: located in, ISS
- Fsn: located in, ISS

nuclear pore (cellular component, GO:0005643)
- e(y)2: part of, ISS

nucleolus (cellular component, GO:0005730)
- GK25349: located in, ISS
- Usp36: located in, ISS

nucleoplasm (cellular component, GO:0005654)
- GK13302: located in, ISS
- Ars2: located in, ISS
- Eaf: located in, ISS
- GK25349: located in, ISS

nucleus (cellular component, GO:0005634)
- lilli: located in, ISS
- GK13302: located in, ISS
- sina: located in, ISS PMID:12537575
- ATbp: located in, ISS
- foxo: located in, ISS
- Eaf: located in, ISS
- IntS3: located in, ISS
- PrBP: located in, ISS
- king-tubby: located in, ISS
- kay: located in, ISS
- Jupiter: located in, ISS
- hh: located in, ISS
- GK15670: located in, ISS
- ohgt (Protein cereblon): located in, ISS
- asun: located in, ISS
- WRNexo: located in, ISS
- GK24923: located in, ISS
- wuho: located in, ISS
- Art4: located in, ISS
- okr: located in, ISS

oligosaccharyltransferase complex (cellular component, GO:0008250)
- GK20863: part of, ISS

plasma membrane (cellular component, GO:0005886)
- wls: located in, ISS
- hh: located in, ISS
- Snmp1 (Sensory neuron membrane protein 1): located in, ISS
- Nmdar1: located in, ISS
- Ras85D: located in, ISS
- Tret1: located in, ISS
- NAAT1: located in, IC PMID:18718864
- Pde6: located in, ISS
- otk: located in, ISS
- qvr: located in, ISS

postsynaptic density (cellular component, GO:0014069)
- Nmdar1: located in, ISS

postsynaptic membrane (cellular component, GO:0045211)
- wls: located in, ISS
- Nmdar1: located in, ISS

presynaptic membrane (cellular component, GO:0042734)
- wls: located in, ISS
- flower: located in, ISS

ribosome (cellular component, GO:0005840)
- RpS21: located in, ISS

rough endoplasmic reticulum (cellular component, GO:0005791)
- RpS21: located in, ISS

small-subunit processome (cellular component, GO:0032040)
- Mat89Ba: part of, ISS

synapse (cellular component, GO:0045202)
- Fsn: located in, ISS
- hook: located in, ISS

synaptic vesicle membrane (cellular component, GO:0030672)
- wls: located in, ISS
- flower: located in, ISS

tRNA-intron endonuclease complex (cellular component, GO:0000214)
- cbc: part of, ISS

2-oxoglutarate-dependent dioxygenase activity (molecular function, GO:0016706)
- GK15670: enables, ISS

3',5'-cyclic-GMP phosphodiesterase activity (molecular function, GO:0047555)
- Pde6: enables, ISS

3'-5' exonuclease activity (molecular function, GO:0008408)
- WRNexo: enables, ISS

5'-3' DNA helicase activity (molecular function, GO:0043139)
- Dwil\GK23862: enables, ISS

AMPylase activity (molecular function, GO:0070733)
- GK14760: enables, ISS

ATP binding (molecular function, GO:0005524)
- GK24923: enables, ISS

ATP hydrolysis activity (molecular function, GO:0016887)
- okr: enables, ISS

D-amino acid transmembrane transporter activity (molecular function, GO:0042943)
- NAAT1: enables, ISS

DNA binding (molecular function, GO:0003677)
- kay: enables, ISS

DNA helicase activity (molecular function, GO:0003678)
- GK24923: enables, ISS

DNA-binding transcription factor activity (molecular function, GO:0003700)
- foxo: enables, ISS

GPI anchor binding (molecular function, GO:0034235)
- qvr: enables, ISS

GTPase activity (molecular function, GO:0003924)
- Ras85D: enables, ISS
- EF-G2: enables, ISS
- mEFG1: enables, ISS

L-tryptophan 2,3-dioxygenase activity (molecular function, GO:0004833)
- v: enables, ISS

Wnt-protein binding (molecular function, GO:0017147)
- wls: enables, ISS

alpha-amylase activity (molecular function, GO:0004556)
- Amyrel (Alpha-amylase-related protein): enables, ISS

amino acid:sodium symporter activity (molecular function, GO:0005283)
- NAAT1: enables, ISS

carboxylic ester hydrolase activity (molecular function, GO:0052689)
- sws: enables, ISS

cell adhesion molecule binding (molecular function, GO:0050839)
- otk: enables, ISS

cholesterol-protein transferase activity (molecular function, GO:0140853)
- hh: enables, ISS

chromatin insulator sequence binding (molecular function, GO:0043035)
- e(y)2: enables, ISS

cysteine-type deubiquitinase activity (molecular function, GO:0004843)
- Usp36: enables, ISS

endopeptidase activity (molecular function, GO:0004175)
- hh: enables, ISS

glutamate-gated receptor activity (molecular function, GO:0004970)
- Nmdar1: enables, ISS

heme binding (molecular function, GO:0020037)
- v: enables, ISS

heparin binding (molecular function, GO:0008201)
- iHog: enables, ISS

histone H3K36 demethylase activity (molecular function, GO:0051864)
- GK15670: enables, ISS

histone H3K4me/H3K4me2/H3K4me3 demethylase activity (molecular function, GO:0034647)
- GK15670: enables, ISS

histone H3R17 methyltransferase activity (molecular function, GO:0035642)
- Art4: enables, ISS

histone H3R2 methyltransferase activity (molecular function, GO:0070611)
- Art4: enables, ISS

histone H3R26 methyltransferase activity (molecular function, GO:0140903)
- Art4: enables, ISS

iron ion binding (molecular function, GO:0005506)
- GK15670: enables, ISS

iron-sulfur cluster binding (molecular function, GO:0051536)
- Nubp1: enables, ISS

methylthioribulose 1-phosphate dehydratase activity (molecular function, GO:0046570)
- GK25216 (Probable methylthioribulose-1-phosphate dehydratase): enables, ISS

microtubule binding (molecular function, GO:0008017)
- Jupiter: enables, ISS
- hook: enables, ISS
- spas: enables, ISS

microtubule severing ATPase activity (molecular function, GO:0008568)
- spas: enables, ISS

molecular_function (molecular function, GO:0003674)
- WDY: enables, ND
- GK25285: enables, ND
- cue: enables, ND
- GK15683: enables, ND
- clu: enables, ND
- GK25604: enables, ND
- GK23746: enables, ND
- cbx: enables, ND
- GK12179: enables, ND
- GK20894: enables, ND

molybdenum cofactor sulfurtransferase activity (molecular function, GO:0008265)
- mal: enables, ISS

molybdopterin synthase activity (molecular function, GO:0030366)
- Mocs2B: contributes to, ISS

molybdopterin-synthase sulfurtransferase activity (molecular function, GO:0061604)
- Uba4: enables, ISS

neutral L-amino acid transmembrane transporter activity (molecular function, GO:0015175)
- NAAT1: enables, ISS

phosphatidylcholine lysophospholipase A1 activity (molecular function, GO:0004622)
- sws: enables, ISS

protein homodimerization activity (molecular function, GO:0042803)
- iHog: enables, ISS

protein kinase activity (molecular function, GO:0004672)
- otk: enables, ISS

protein serine/threonine phosphatase activity (molecular function, GO:0004722)
- fig (Protein phosphatase PTC7 homolog fig): enables, ISS

protein-arginine omega-N asymmetric methyltransferase activity (molecular function, GO:0035242)
- Art4: enables, ISS

protein-arginine omega-N monomethyltransferase activity (molecular function, GO:0035241)
- Art4: enables, ISS

protein-arginine omega-N symmetric methyltransferase activity (molecular function, GO:0035243)
- Art7 (Protein arginine N-methyltransferase 7): enables, ISS

ribosome binding (molecular function, GO:0043022)
- RpS21: enables, ISS

signaling receptor activity (molecular function, GO:0038023)
- otk: enables, ISS

single-stranded DNA binding (molecular function, GO:0003697)
- Dwil\GK23862: enables, ISS

structural constituent of cytoskeleton (molecular function, GO:0005200)
- Jupiter: enables, ISS

tRNA binding (molecular function, GO:0000049)
- GK22963: enables, ISS

transcription coregulator activity (molecular function, GO:0003712)
- lilli: enables, ISS

translation elongation factor activity (molecular function, GO:0003746)
- mEFG1: enables, ISS

translation initiation factor activity (molecular function, GO:0003743)
- eIF3d2: enables, ISS
- eIF3a: enables, ISS
- eIF3d1: enables, ISS
- eIF3b: enables, ISS

trehalose transmembrane transporter activity (molecular function, GO:0015574)
- Tret1: enables, ISS

zinc ion binding (molecular function, GO:0008270)
- GK25216: enables, ISS

Organism: Drosophila willistoni
